# TUBB4B

Organism: Homo sapiens
Source: miEAA, miRTarBase mature

microRNAs (15):
hsa-miR-301a-3p, hsa-miR-17-3p, hsa-miR-128-3p, hsa-let-7e-5p, hsa-miR-16-5p, hsa-miR-365a-3p, hsa-miR-331-3p, hsa-miR-17-5p, hsa-miR-106b-5p, hsa-miR-1226-3p, hsa-miR-92a-3p, hsa-miR-25-3p, hsa-miR-30a-5p, hsa-miR-186-5p, hsa-miR-432-3p
